Organism: Gallus gallus
Source: miRDB v6.0
Method: targets predicted by MirTarget, scored from 50 to 100; a score above 80 is most likely real

Predicted targets, score 80 to 90 (34):
ZDHHC3, NUDT9, DHX15, SLC10A7, SELENON, ITGB8, YWHAZ, RCN2, CHST8, IL33R, RNF5, MAPK10, MTRF1, TBC1D13, YPEL5, WDCP, BGN, CHCHD3, MKX, ZNF326, NEUROG1, VDAC2, TLN2, CSMD1, RAF1,
CACNA1D, PCSK5, SHISA1, EPHA6, GPR180, QTRT2, LRRC27, SOCS2, PRUNE2

Predicted targets, score 90 to 100 (15):
NIM1K, MFSD8, CD164, DCP1A, MALSU1, PHF20L1, PIK3R1, KITLG, PER2, ETNK1, FGF6, TPBG, PCK1, SLC45A4, FREM2

Transcript models since retired from RefSeq, score 80 or more (46):
- XM_015291494
- XM_015276183
- XM_004940505
- XM_004940502
- XM_015276791
- XM_015283741
- XM_015284560
- XM_004940501
- XM_015276808
- XM_015274682
- XM_015292256
- XM_004938664
- XM_015276804
- XM_004942407
- XM_417326
- XM_015275285
- XM_004938663
- XM_015284940
- XM_421849
- XM_015289185
- XM_015276802
- XM_004938345
- XM_015284939
- XM_004940506
- XM_004940510
- XM_015276182
- XM_001232100
- XM_015281666
- XM_015283742
- XM_015289199
- XM_015276805
- XM_015284938
- XM_004942404
- XM_015272675
- XM_015289192
- XM_004940500
- XM_015289190
- XM_015276510
- XM_004942402
- XM_004942406
- XM_421732
- XM_015291493
- XM_015284942
- XM_015284941
- XM_015276807
- XM_015284937

microRNA: gga-miR-6579-3p
